C4-dicarboxylate transport
Drosophila melanogaster, Gene Ontology annotations

The directed movement of a C4-dicarboxylate into, out of or within a cell, or between cells, by means of some agent such as a transporter or pore. A C4-dicarboxylate is the anion of a dicarboxylic acid that contains four carbon atoms.

Identifier: GO:0015740
Parent terms: is a dicarboxylic acid transport
Child terms with annotated genes: oxaloacetate transport (5); malate transport (6); succinate transport (9); aspartate transmembrane transport (6)
Aspect: biological process
Evidence codes: IEA electronic annotation

Genes annotated directly (2):
- CG33934 (uncharacterized protein): involved in, IEA
- CG7309 (uncharacterized protein): involved in, IEA

Further genes annotated to more specific terms (15):
- aralar1 (aralar1)
- CG16736 (uncharacterized protein)
- CG1907 (uncharacterized protein)
- CG6893 (uncharacterized protein)
- Dic1 (Dicarboxylate carrier 1)
- Dic2 (Dicarboxylate carrier 2)
- Dic3 (Dicarboxylate carrier 3)
- Eaat1 (Excitatory amino acid transporter 1)
- Eaat2 (Excitatory amino acid transporter 2)
- GC1 (Glutamate Carrier 1)
- GC2 (Glutamate Carrier 2)
- Indy (I'm not dead yet)
- Indy-2 (I'm not dead yet 2)
- sea (scheggia)
- Ucp4A (Uncoupling protein 4A)
